# Brugada syndrome

Organism: Homo sapiens
Source: PanelApp Australia gene panels (green: diagnostic grade; amber: borderline; red: low evidence)

This panel was developed and is maintained by VCGS.

Genes on the panel (24):
- ABCC9 (ATP binding cassette subfamily C member 9): red, (monoallelic; Brugada syndrome, MONDO:0015263)
- ANK2 (ankyrin 2): red, (monoallelic; Brugada syndrome, MONDO:0015263)
- CACNA1C (calcium voltage-gated channel subunit alpha1 C): red, (unknown) PMID:29959160
- CACNA2D1 (calcium voltage-gated channel auxiliary subunit alpha2delta 1): red, (unknown; Brugada syndrome 1, MONDO:0011001) PMID:29959160
- CACNB2 (calcium voltage-gated channel auxiliary subunit beta 2): red, (unknown) PMID:29959160
- FGF12 (fibroblast growth factor 12): red, (monoallelic; Brugada syndrome MONDO:0015263)
- GPD1L (glycerol-3-phosphate dehydrogenase 1 like): red, (monoallelic; Brugada syndrome 2, MIM# 611777) PMID:17967977 PMID:19666841
- HCN4 (hyperpolarization activated cyclic nucleotide gated potassium channel 4): red, (monoallelic; Brugada syndrome, MONDO:0015263)
- KCND3 (potassium voltage-gated channel subfamily D member 3): red, (unknown; Brugada syndrome) PMID:29959160
- KCNE3 (potassium voltage-gated channel subfamily E regulatory subunit 3): red, (unknown; Brugada syndrome, MONDO:0015263) PMID:29959160
- KCNE5 (potassium voltage-gated channel subfamily E regulatory subunit 5): red, (x-linked; Brugada syndrome, MONDO:0015263)
- KCNH2 (potassium voltage-gated channel subfamily H member 2): red, (monoallelic; Brugada syndrome, MONDO:0015263)
- KCNJ8 (potassium inwardly rectifying channel subfamily J member 8): red, (unknown; Brugada syndrome 1, MONDO:0011001) PMID:29959160
- PKP2 (plakophilin 2): red, (monoallelic; Brugada syndrome, MONDO:0015263)
- RANGRF (RAN guanine nucleotide release factor): red, (monoallelic; Brugada syndrome, MONDO:0015263)
- RRAD (RRAD, Ras related glycolysis inhibitor and calcium channel regulator): red, (monoallelic; Brugada syndrome, MONDO:0015263, RRAD-related) PMID:34185406 PMID:31114854
- SCN10A (sodium voltage-gated channel alpha subunit 10): red, (unknown; Brugada syndrome) PMID:29959160
- SCN1B (sodium voltage-gated channel beta subunit 1): red, (unknown; Brugada syndrome 1, MONDO:0011001) PMID:29959160
- SCN2B (sodium voltage-gated channel beta subunit 2): red, (monoallelic; Brugada syndrome, MONDO:0015263)
- SCN3B (sodium voltage-gated channel beta subunit 3): red, (monoallelic; Brugada syndrome 7 MIM#613120)
- SCN5A (sodium voltage-gated channel alpha subunit 5): green, (monoallelic; SCN5A-related cardiac rhythm disorder MONDO:1010181; Brugada syndrome) PMID:29806494 PMID:18929244
- SLMAP (sarcolemma associated protein): red, (monoallelic; Brugada syndrome, MONDO:0015263)
- TMEM168 (transmembrane protein 168): red, (monoallelic; Brugada syndrome MONDO:0015263)
- TRPM4 (transient receptor potential cation channel subfamily M member 4): red, (monoallelic; Brugada syndrome, MONDO:0015263)

Parent terms: is a Cardiovascular disorders
